Organism: Sus scrofa
Source: Gene Ontology annotations
Aspect: biological process
Evidence codes: IBA biological aspect of ancestor; IEA electronic annotation; ISS sequence or structural similarity

Genes annotated directly (4):
- APOD (apolipoprotein D): involved in, ISS
- MORN4 (MORN repeat containing 4): involved in, IBA; IEA
- SARM1 (sterile alpha and TIR motif containing 1): involved in, IEA; ISS
- SOD1 (superoxide dismutase 1): involved in, ISS

Genes annotated directly: involved in, IEA (4):
- NPPC (natriuretic peptide C)
- PLCG2 (phospholipase C gamma 2)
- TREM2 (triggering receptor expressed on myeloid cells 2)
- TYROBP (transmembrane immune signaling adaptor TYROBP)

Further genes annotated to more specific terms (2):
CSPG5, NREP

GO term: response to axon injury
Any process that results in a change in state or activity of a cell or an organism (in terms of movement, secretion, enzyme production, gene expression, etc.) as a result of an axon injury stimulus.
Identifier: GO:0048678
Parent terms: is a response to wounding
Child terms with annotated genes: axon regeneration (3)
